Set: Corneal Diseases
Species: Homo sapiens
Database: Harmonizome dataset CTD Gene-Disease Associations
Link: http://ctdbase.org/detail.go?type=disease&acc=MESH:D003316
Set type: disease
Association: gene-disease associations by manual literature curation
Measurement: association by literature curation

Genes (16):
ZNF469 IGF1 TAC1 MCL1 TNFSF10 IL6 CXCL8 ABCB1 BAX CASP7 SRGN F2 MAP2K1 GDF15 CCL2 UBC
